Organism: Saccharomyces cerevisiae S288C
Source: Gene Ontology annotations
Aspect: biological process
Evidence codes: EXP inferred from experiment

Genes annotated directly (2):
- TIM17 (protein transporter TIM17): involved in, EXP PMID:37344598
- MGR2 (Mgr2p): involved in, EXP PMID:37344598

GO term: TOM-TIM23-SORT-mediated protein insertion into the mitochondrial inner membrane
The import of proteins from the cytosol across the outer mitochondrial membrane and laterally inserted into the inner membrane. Typically acting on single-pass transmembrane proteins with an N-terminal targeting sequence and an internal hydrophobic stop-transfer sequence which targets them for lateral insertion.
Identifier: GO:7770060
Synonyms: TOM-TIM23-SORT pathway
Parent terms: is a protein insertion into mitochondrial inner membrane
